Wnt signaling pathway (part 1 of 2)
Homo sapiens, miEAA, KEGG mature

microRNAs (1742):
hsa-miR-548ad-5p, hsa-miR-4303, hsa-miR-6763-5p, hsa-miR-6845-5p, hsa-miR-95-3p, hsa-miR-449b-5p, hsa-miR-3922-5p, hsa-miR-4712-5p, hsa-miR-6788-5p, hsa-miR-4262, hsa-miR-5584-3p, hsa-miR-5692b, hsa-miR-204-5p, hsa-miR-582-3p, hsa-miR-138-1-3p, hsa-miR-8064, hsa-miR-520b-3p, hsa-miR-425-3p, hsa-miR-4471, hsa-miR-4710, hsa-miR-6888-5p, hsa-miR-4483, hsa-miR-196b-5p, hsa-miR-550a-5p, hsa-miR-125b-5p,
hsa-miR-4292, hsa-miR-4433b-5p, hsa-miR-4502, hsa-miR-16-5p, hsa-miR-520d-3p, hsa-miR-127-5p, hsa-miR-3622b-5p, hsa-miR-6516-3p, hsa-miR-3158-3p, hsa-miR-5196-3p, hsa-miR-3129-3p, hsa-miR-4538, hsa-miR-6769b-3p, hsa-miR-572, hsa-miR-1243, hsa-miR-6790-3p, hsa-miR-541-5p, hsa-miR-6834-5p, hsa-miR-607, hsa-miR-128-1-5p, hsa-miR-6779-3p, hsa-miR-323a-5p, hsa-miR-128-3p, hsa-miR-1247-5p, hsa-miR-4258,
hsa-miR-4271, hsa-miR-526a-5p, hsa-miR-6841-5p, hsa-miR-3924, hsa-miR-5586-3p, hsa-miR-4650-5p, hsa-miR-548t-3p, hsa-miR-548bb-5p, hsa-miR-192-3p, hsa-miR-6809-3p, hsa-miR-6792-3p, hsa-miR-20b-5p, hsa-miR-6728-5p, hsa-miR-19b-3p, hsa-miR-595, hsa-miR-488-5p, hsa-miR-6744-5p, hsa-miR-4753-5p, hsa-miR-4433a-3p, hsa-miR-548au-3p, hsa-miR-3920, hsa-miR-2467-3p, hsa-miR-6829-3p, hsa-miR-4795-3p, hsa-miR-548ah-5p,
hsa-miR-377-3p, hsa-miR-524-3p, hsa-miR-192-5p, hsa-miR-548bb-3p, hsa-miR-1297, hsa-miR-1249-5p, hsa-miR-3665, hsa-let-7g-5p, hsa-miR-93-3p, hsa-miR-5089-3p, hsa-miR-590-3p, hsa-miR-6773-3p, hsa-miR-26a-5p, hsa-miR-7157-5p, hsa-miR-1271-5p, hsa-miR-5585-3p, hsa-miR-548c-5p, hsa-miR-5009-3p, hsa-miR-1909-5p, hsa-miR-519b-5p, hsa-miR-544b, hsa-miR-3190-5p, hsa-miR-3664-3p, hsa-miR-30c-5p, hsa-miR-6805-3p,
hsa-miR-34b-5p, hsa-miR-183-5p, hsa-miR-4302, hsa-miR-211-5p, hsa-miR-6808-3p, hsa-miR-4736, hsa-miR-4272, hsa-miR-548ab, hsa-miR-19b-2-5p, hsa-miR-503-5p, hsa-miR-563, hsa-miR-1268b, hsa-miR-155-5p, hsa-miR-140-5p, hsa-miR-3688-5p, hsa-miR-3156-3p, hsa-miR-93-5p, hsa-miR-6516-5p, hsa-miR-6766-5p, hsa-miR-518c-5p, hsa-miR-3187-5p, hsa-miR-6851-5p, hsa-miR-877-5p, hsa-miR-5739, hsa-miR-593-5p,
hsa-miR-6752-3p, hsa-miR-548s, hsa-miR-152-3p, hsa-miR-6815-5p, hsa-miR-302c-3p, hsa-miR-2355-5p, hsa-miR-370-3p, hsa-miR-3667-3p, hsa-miR-4300, hsa-miR-519e-5p, hsa-miR-15b-3p, hsa-miR-1202, hsa-miR-320c, hsa-miR-5693, hsa-miR-940, hsa-miR-6506-5p, hsa-miR-580-5p, hsa-miR-3153, hsa-miR-186-5p, hsa-miR-340-3p, hsa-miR-4520-3p, hsa-miR-5197-5p, hsa-miR-6805-5p, hsa-miR-4758-5p, hsa-miR-320b,
hsa-miR-5193, hsa-miR-200a-5p, hsa-miR-424-5p, hsa-miR-548y, hsa-miR-7515, hsa-miR-8084, hsa-miR-29b-1-5p, hsa-miR-1225-3p, hsa-miR-501-5p, hsa-miR-548e-3p, hsa-miR-6780a-5p, hsa-miR-4728-5p, hsa-miR-4268, hsa-let-7f-2-3p, hsa-miR-6071, hsa-miR-676-5p, hsa-miR-6848-3p, hsa-miR-2682-5p, hsa-miR-4701-3p, hsa-miR-1246, hsa-miR-7157-3p, hsa-miR-4453, hsa-miR-4789-3p, hsa-miR-483-3p, hsa-miR-7150,
hsa-miR-3934-5p, hsa-miR-3156-5p, hsa-miR-122b-5p, hsa-miR-4658, hsa-miR-3926, hsa-miR-4290, hsa-miR-506-5p, hsa-miR-2110, hsa-miR-502-3p, hsa-miR-4448, hsa-miR-6733-3p, hsa-miR-622, hsa-miR-4720-3p, hsa-miR-4780, hsa-miR-525-3p, hsa-miR-1227-3p, hsa-miR-6780b-3p, hsa-miR-1285-5p, hsa-miR-6836-5p, hsa-miR-4450, hsa-miR-219b-3p, hsa-miR-4799-5p, hsa-miR-513c-3p, hsa-miR-3180-5p, hsa-miR-4689,
hsa-miR-4441, hsa-miR-6793-3p, hsa-miR-551b-5p, hsa-miR-5010-5p, hsa-miR-29a-3p, hsa-miR-3121-5p, hsa-miR-4418, hsa-miR-1262, hsa-let-7b-3p, hsa-miR-4260, hsa-miR-30e-5p, hsa-miR-376a-3p, hsa-miR-631, hsa-miR-449a, hsa-miR-5190, hsa-miR-6832-5p, hsa-miR-3191-5p, hsa-miR-4760-3p, hsa-miR-2113, hsa-miR-6769a-3p, hsa-miR-487a-5p, hsa-miR-8061, hsa-miR-10a-5p, hsa-miR-6505-5p, hsa-miR-3125,
hsa-miR-374c-5p, hsa-miR-5589-3p, hsa-miR-371a-3p, hsa-miR-3689b-3p, hsa-miR-3157-5p, hsa-miR-493-3p, hsa-miR-4531, hsa-miR-106b-3p, hsa-miR-3616-3p, hsa-miR-513c-5p, hsa-miR-578, hsa-miR-7114-3p, hsa-miR-143-3p, hsa-miR-4301, hsa-miR-525-5p, hsa-miR-4524a-3p, hsa-miR-214-5p, hsa-miR-4639-5p, hsa-miR-31-5p, hsa-miR-4633-3p, hsa-miR-6886-3p, hsa-miR-3529-3p, hsa-miR-3678-3p, hsa-miR-2682-3p, hsa-miR-548j-3p,
hsa-miR-526b-3p, hsa-miR-3611, hsa-miR-365b-3p, hsa-miR-6838-3p, hsa-miR-4782-5p, hsa-miR-129-2-3p, hsa-miR-205-3p, hsa-miR-3189-5p, hsa-miR-122-5p, hsa-miR-3155b, hsa-miR-7855-5p, hsa-miR-6887-5p, hsa-miR-1238-3p, hsa-miR-372-5p, hsa-miR-3923, hsa-miR-1910-5p, hsa-miR-3151-5p, hsa-miR-522-3p, hsa-miR-6764-5p, hsa-miR-181a-5p, hsa-miR-6808-5p, hsa-let-7e-5p, hsa-miR-548ae-3p, hsa-miR-6770-5p, hsa-miR-6086,
hsa-miR-1178-5p, hsa-miR-4713-5p, hsa-miR-4487, hsa-miR-423-3p, hsa-miR-3194-5p, hsa-miR-25-3p, hsa-miR-28-5p, hsa-miR-4434, hsa-miR-3133, hsa-miR-4738-3p, hsa-miR-1227-5p, hsa-miR-7-5p, hsa-miR-6822-3p, hsa-miR-1470, hsa-miR-1260b, hsa-miR-4681, hsa-miR-32-5p, hsa-miR-1537-5p, hsa-miR-187-5p, hsa-miR-6731-5p, hsa-miR-4764-5p, hsa-let-7d-5p, hsa-miR-1305, hsa-miR-520a-3p, hsa-miR-597-5p,
hsa-miR-485-3p, hsa-miR-378a-3p, hsa-miR-4478, hsa-miR-3672, hsa-miR-21-3p, hsa-miR-9-3p, hsa-miR-1343-5p, hsa-miR-30e-3p, hsa-miR-487b-3p, hsa-miR-4445-3p, hsa-miR-5701, hsa-miR-6728-3p, hsa-miR-3689a-5p, hsa-miR-548f-5p, hsa-miR-523-5p, hsa-miR-7153-5p, hsa-miR-8079, hsa-miR-556-5p, hsa-miR-7111-3p, hsa-miR-3681-5p, hsa-miR-6852-3p, hsa-miR-423-5p, hsa-miR-195-3p, hsa-miR-4804-3p, hsa-miR-605-5p,
hsa-miR-552-3p, hsa-miR-6872-3p, hsa-miR-6881-5p, hsa-miR-4430, hsa-miR-520c-5p, hsa-miR-6838-5p, hsa-miR-548v, hsa-miR-5003-5p, hsa-miR-548az-3p, hsa-miR-219a-5p, hsa-miR-3685, hsa-miR-6835-3p, hsa-miR-7154-5p, hsa-miR-6771-3p, hsa-miR-6748-5p, hsa-miR-6742-5p, hsa-miR-6870-5p, hsa-miR-136-3p, hsa-miR-8070, hsa-miR-6879-5p, hsa-miR-23a-3p, hsa-miR-581, hsa-miR-656-3p, hsa-miR-7113-5p, hsa-miR-4452,
hsa-miR-612, hsa-miR-122-3p, hsa-miR-3176, hsa-miR-548am-5p, hsa-miR-4709-3p, hsa-miR-29c-3p, hsa-miR-6855-3p, hsa-miR-892b, hsa-miR-3178, hsa-miR-374a-3p, hsa-miR-1-5p, hsa-miR-532-5p, hsa-miR-769-5p, hsa-miR-4280, hsa-miR-6756-3p, hsa-miR-6804-3p, hsa-miR-4671-5p, hsa-miR-3155a, hsa-miR-6745, hsa-miR-875-3p, hsa-miR-28-3p, hsa-miR-6775-3p, hsa-miR-1304-3p, hsa-miR-548f-3p, hsa-miR-590-5p,
hsa-miR-4295, hsa-miR-497-5p, hsa-miR-30c-1-3p, hsa-miR-6833-3p, hsa-miR-4685-5p, hsa-miR-511-5p, hsa-miR-1285-3p, hsa-miR-4688, hsa-miR-6795-5p, hsa-miR-4695-5p, hsa-miR-4426, hsa-miR-2276-5p, hsa-miR-3938, hsa-miR-33a-3p, hsa-miR-181c-5p, hsa-miR-652-3p, hsa-miR-758-5p, hsa-miR-22-3p, hsa-miR-4464, hsa-miR-6781-3p, hsa-miR-514b-5p, hsa-miR-410-3p, hsa-miR-4525, hsa-miR-331-3p, hsa-miR-154-3p,
hsa-miR-4667-5p, hsa-miR-6748-3p, hsa-miR-329-3p, hsa-miR-8089, hsa-miR-5590-5p, hsa-miR-1293, hsa-miR-7112-3p, hsa-miR-105-5p, hsa-miR-6792-5p, hsa-miR-5004-3p, hsa-miR-548as-3p, hsa-miR-3161, hsa-miR-146a-5p, hsa-miR-548d-3p, hsa-miR-5697, hsa-miR-4632-3p, hsa-miR-3169, hsa-miR-6844, hsa-miR-3129-5p, hsa-miR-432-3p, hsa-miR-6817-5p, hsa-miR-6791-5p, hsa-miR-451a, hsa-miR-520d-5p, hsa-miR-574-5p,
hsa-miR-6768-5p, hsa-miR-4528, hsa-miR-4671-3p, hsa-miR-6821-3p, hsa-miR-6817-3p, hsa-miR-6501-3p, hsa-miR-5094, hsa-miR-4753-3p, hsa-miR-8076, hsa-miR-132-3p, hsa-miR-653-3p, hsa-miR-6079, hsa-miR-550a-3-5p, hsa-miR-500a-5p, hsa-miR-217-5p, hsa-miR-8054, hsa-miR-20b-3p, hsa-miR-4447, hsa-miR-6827-5p, hsa-miR-5092, hsa-miR-4758-3p, hsa-miR-4263, hsa-miR-5008-3p, hsa-miR-6750-5p, hsa-miR-519a-5p,
hsa-miR-6875-5p, hsa-miR-5584-5p, hsa-miR-4659a-3p, hsa-miR-5089-5p, hsa-miR-6780a-3p, hsa-miR-6800-3p, hsa-miR-139-5p, hsa-miR-130b-3p, hsa-miR-1915-3p, hsa-miR-6818-3p, hsa-miR-6726-5p, hsa-miR-4755-5p, hsa-miR-3177-5p, hsa-miR-4733-5p, hsa-miR-6733-5p, hsa-miR-17-5p, hsa-miR-1208, hsa-miR-6765-5p, hsa-miR-466, hsa-miR-548an, hsa-miR-15a-3p, hsa-miR-3065-3p, hsa-miR-4685-3p, hsa-miR-3689a-3p, hsa-miR-6783-5p,
hsa-miR-3692-3p, hsa-miR-4793-3p, hsa-miR-1321, hsa-miR-374b-5p, hsa-miR-532-3p, hsa-miR-6801-3p, hsa-miR-7107-5p, hsa-miR-660-3p, hsa-miR-129-5p, hsa-miR-361-5p, hsa-miR-204-3p, hsa-miR-4659b-3p, hsa-miR-3975, hsa-miR-451b, hsa-miR-149-3p, hsa-miR-4325, hsa-miR-583, hsa-miR-6831-3p, hsa-miR-933, hsa-miR-4666a-5p, hsa-miR-548ac, hsa-miR-550b-2-5p, hsa-miR-3115, hsa-miR-634, hsa-miR-802,
hsa-miR-215-5p, hsa-miR-3117-3p, hsa-miR-1185-1-3p, hsa-miR-625-5p, hsa-miR-6881-3p, hsa-miR-548b-5p, hsa-miR-3064-3p, hsa-miR-4264, hsa-miR-452-5p, hsa-miR-4428, hsa-miR-412-3p, hsa-miR-6812-5p, hsa-miR-4654, hsa-miR-515-5p, hsa-miR-5088-3p, hsa-miR-2054, hsa-miR-3652, hsa-miR-8081, hsa-miR-5091, hsa-miR-524-5p, hsa-let-7c-3p, hsa-miR-6857-3p, hsa-miR-342-5p, hsa-miR-520c-3p, hsa-miR-4500,
hsa-miR-1271-3p, hsa-miR-6859-5p, hsa-miR-382-5p, hsa-miR-6751-3p, hsa-miR-2277-3p, hsa-miR-3914, hsa-miR-24-1-5p, hsa-miR-3190-3p, hsa-miR-365a-5p, hsa-miR-4646-5p, hsa-miR-373-3p, hsa-miR-6747-3p, hsa-miR-200b-3p, hsa-miR-6734-3p, hsa-miR-19b-1-5p, hsa-miR-4286, hsa-miR-758-3p, hsa-miR-7155-3p, hsa-miR-92b-3p, hsa-miR-6874-3p, hsa-miR-4765, hsa-miR-582-5p, hsa-miR-125a-5p, hsa-miR-6832-3p, hsa-miR-4257,
hsa-miR-454-3p, hsa-miR-2861, hsa-miR-1266-3p, hsa-miR-2392, hsa-miR-5001-3p, hsa-miR-4725-5p, hsa-miR-2909, hsa-miR-5692c, hsa-miR-361-3p, hsa-miR-9500, hsa-miR-5189-5p, hsa-miR-372-3p, hsa-miR-7159-5p, hsa-miR-135b-3p, hsa-miR-4641, hsa-miR-4701-5p, hsa-miR-567, hsa-miR-548aw, hsa-miR-6816-3p, hsa-miR-934, hsa-miR-6740-5p, hsa-miR-3675-3p, hsa-miR-450b-5p, hsa-miR-554, hsa-miR-3173-5p,
hsa-miR-1260a, hsa-miR-3940-5p, hsa-miR-585-3p, hsa-miR-3123, hsa-miR-6799-3p, hsa-miR-6763-3p, hsa-miR-15b-5p, hsa-miR-5007-3p, hsa-miR-1237-3p, hsa-miR-203a-3p, hsa-miR-130b-5p, hsa-miR-125a-3p, hsa-miR-519c-5p, hsa-miR-7108-5p, hsa-miR-6800-5p, hsa-miR-3179, hsa-miR-548ai, hsa-miR-380-5p, hsa-miR-4803, hsa-miR-199b-3p, hsa-miR-6807-3p, hsa-miR-3175, hsa-miR-520g-3p, hsa-miR-6507-5p, hsa-miR-381-3p,
hsa-miR-383-5p, hsa-miR-623, hsa-miR-362-3p, hsa-miR-6791-3p, hsa-miR-6502-3p, hsa-miR-4725-3p, hsa-miR-641, hsa-miR-324-5p, hsa-miR-570-5p, hsa-miR-3163, hsa-miR-6514-3p, hsa-miR-137-3p, hsa-miR-6865-5p, hsa-miR-3147, hsa-miR-665, hsa-miR-3135a, hsa-miR-7109-3p, hsa-miR-4663, hsa-miR-6830-3p, hsa-miR-7161-3p, hsa-miR-6133, hsa-miR-5706, hsa-miR-370-5p, hsa-miR-5087, hsa-miR-4482-3p,
hsa-miR-4742-3p, hsa-miR-151a-5p, hsa-miR-214-3p, hsa-miR-4514, hsa-miR-484, hsa-miR-23b-3p, hsa-miR-1184, hsa-miR-711, hsa-miR-3121-3p, hsa-miR-4496, hsa-miR-6891-3p, hsa-miR-770-5p, hsa-miR-24-3p, hsa-miR-647, hsa-miR-1295b-3p, hsa-miR-6769a-5p, hsa-miR-4748, hsa-miR-4762-5p, hsa-miR-4735-3p, hsa-miR-7-1-3p, hsa-miR-6513-3p, hsa-miR-371b-5p, hsa-miR-548j-5p, hsa-miR-6804-5p, hsa-miR-4789-5p,
hsa-miR-6760-5p, hsa-miR-6810-3p, hsa-miR-3612, hsa-miR-4678, hsa-miR-33b-5p, hsa-miR-5691, hsa-miR-655-3p, hsa-miR-450a-1-3p, hsa-miR-3615, hsa-miR-3680-3p, hsa-miR-6778-5p, hsa-miR-4698, hsa-miR-6785-3p, hsa-miR-190b-5p, hsa-miR-891a-3p, hsa-miR-516a-5p, hsa-miR-6512-5p, hsa-miR-6889-3p, hsa-miR-5590-3p, hsa-miR-4783-5p, hsa-miR-8071, hsa-miR-4769-5p, hsa-miR-4700-5p, hsa-miR-3150a-3p, hsa-miR-3135b,
hsa-let-7a-3p, hsa-miR-3679-5p, hsa-miR-4741, hsa-miR-548h-5p, hsa-miR-4539, hsa-miR-215-3p, hsa-miR-326, hsa-miR-1248, hsa-miR-450a-2-3p, hsa-miR-7843-3p, hsa-miR-433-3p, hsa-miR-6827-3p, hsa-miR-6858-5p, hsa-miR-148a-3p, hsa-miR-128-2-5p, hsa-miR-6508-3p, hsa-let-7i-5p, hsa-miR-4316, hsa-miR-190a-5p, hsa-miR-338-5p, hsa-miR-377-5p, hsa-miR-5000-5p, hsa-miR-4644, hsa-miR-548ak, hsa-miR-1199-5p,
hsa-miR-216b-3p, hsa-miR-7853-5p, hsa-miR-562, hsa-miR-548e-5p, hsa-miR-3689d, hsa-miR-558, hsa-miR-6820-3p, hsa-miR-6747-5p, hsa-miR-548aj-3p, hsa-let-7f-1-3p, hsa-miR-7109-5p, hsa-miR-1294, hsa-miR-548i, hsa-miR-1268a, hsa-miR-6787-3p, hsa-miR-6886-5p, hsa-miR-638, hsa-miR-450b-3p, hsa-miR-4425, hsa-miR-6837-5p, hsa-miR-603, hsa-miR-3941, hsa-miR-4266, hsa-miR-23b-5p, hsa-miR-367-5p,
hsa-miR-522-5p, hsa-miR-527, hsa-miR-3650, hsa-miR-1915-5p, hsa-miR-6782-5p, hsa-miR-144-5p, hsa-miR-589-3p, hsa-miR-514b-3p, hsa-miR-1296-5p, hsa-miR-6888-3p, hsa-miR-6883-5p, hsa-miR-208b-3p, hsa-miR-505-5p, hsa-miR-4711-5p, hsa-miR-18a-3p, hsa-miR-335-5p, hsa-miR-6811-3p, hsa-miR-4270, hsa-miR-889-5p, hsa-miR-6852-5p, hsa-miR-193a-5p, hsa-miR-4662b, hsa-miR-4330, hsa-miR-6803-5p, hsa-miR-4707-5p,
hsa-miR-548l, hsa-miR-548aj-5p, hsa-miR-4743-3p, hsa-miR-517-5p, hsa-miR-5197-3p, hsa-miR-140-3p, hsa-miR-3162-3p, hsa-miR-4436a, hsa-miR-383-3p, hsa-miR-1-3p, hsa-miR-576-5p, hsa-miR-485-5p, hsa-let-7b-5p, hsa-miR-3148, hsa-miR-4649-3p, hsa-miR-3689b-5p, hsa-miR-1301-3p, hsa-miR-3942-5p, hsa-miR-4759, hsa-miR-34a-5p, hsa-miR-636, hsa-miR-4723-3p, hsa-miR-651-3p, hsa-miR-4651, hsa-miR-224-5p,
hsa-miR-6509-3p, hsa-miR-7975, hsa-miR-199b-5p, hsa-miR-4666a-3p, hsa-miR-181c-3p, hsa-miR-4726-3p, hsa-miR-548aq-3p, hsa-miR-4307, hsa-miR-888-5p, hsa-miR-5192, hsa-miR-5187-3p, hsa-miR-668-3p, hsa-miR-6765-3p, hsa-miR-374a-5p, hsa-miR-4648, hsa-miR-6885-3p, hsa-miR-4751, hsa-miR-302e, hsa-miR-375-3p, hsa-miR-3074-5p, hsa-miR-1183, hsa-miR-3664-5p, hsa-miR-3692-5p, hsa-miR-4529-5p, hsa-miR-3122,
hsa-miR-194-3p, hsa-miR-6847-5p, hsa-miR-3671, hsa-miR-6884-5p, hsa-miR-8085, hsa-miR-3661, hsa-miR-514a-3p, hsa-miR-6856-5p, hsa-miR-6743-3p, hsa-miR-3130-3p, hsa-miR-4436b-5p, hsa-miR-4314, hsa-miR-586, hsa-miR-24-2-5p, hsa-miR-4768-3p, hsa-miR-216b-5p, hsa-miR-181b-5p, hsa-miR-4711-3p, hsa-miR-548ap-5p, hsa-miR-561-3p, hsa-miR-6727-3p, hsa-miR-6758-3p, hsa-miR-449c-5p, hsa-miR-4472, hsa-miR-6129,
hsa-miR-873-5p, hsa-miR-574-3p, hsa-miR-764, hsa-miR-98-3p, hsa-miR-5698, hsa-miR-4289, hsa-miR-5692a, hsa-miR-6752-5p, hsa-miR-3144-3p, hsa-miR-5572, hsa-miR-380-3p, hsa-miR-3136-3p, hsa-miR-4692, hsa-miR-3691-5p, hsa-miR-1252-3p, hsa-miR-548t-5p, hsa-miR-628-3p, hsa-miR-298, hsa-miR-1909-3p, hsa-miR-4439, hsa-miR-4793-5p, hsa-miR-4704-5p, hsa-miR-3942-3p, hsa-miR-198, hsa-miR-6869-5p,
hsa-miR-3972, hsa-miR-3139, hsa-miR-6860, hsa-miR-3619-3p, hsa-miR-548av-5p, hsa-miR-6762-5p, hsa-miR-147a, hsa-miR-6741-5p, hsa-miR-6736-5p, hsa-miR-6735-3p, hsa-miR-4328, hsa-miR-4778-3p, hsa-miR-6891-5p, hsa-miR-409-3p, hsa-miR-1185-5p, hsa-miR-26b-5p, hsa-miR-4516, hsa-miR-302a-5p, hsa-miR-2278, hsa-miR-4456, hsa-miR-920, hsa-miR-5195-3p, hsa-miR-200a-3p, hsa-miR-4731-5p, hsa-miR-6878-3p
